GOBP_NEGATIVE_REGULATION_OF_MRNA_PROCESSING
Homo sapiens, MSigDB 2026.2.Hs, GO biological process

negative regulation of mRNA processing

Exact source: GO:0050686

Members (28):
AAR2, ACIN1, BARD1, C1QBP, EFTUD2, PCBP4, PRPF8, PTBP1, RBM20, RBMX, RNPS1, SAP18, SFSWAP, SNRNP200, SNRPB, SNRPD1, SNRPD2, SNRPD3, SNRPE, SNRPF, SNRPG, SRSF10, SRSF12, SRSF4, SRSF6,
SRSF7, SRSF9, U2AF2
